GO term: postsynaptic endocytic zone
Species: Danio rerio
Database: Gene Ontology annotations
Description: A stably positioned site of clathrin adjacent and physically attached to the postsynaptic specialization, which is the site of endocytosis of post-synaptic proteins.
Identifier: GO:0098843
Parent terms: is a cellular anatomical structure; part of postsynapse
Aspect: cellular component
Evidence codes: IBA biological aspect of ancestor

Genes annotated directly (1):
- rnf216 (ring finger protein 216): is active in, IBA
